Organism: Homo sapiens
Source: Harmonizome dataset Pathway Commons Protein-Protein Interactions
Set type: interacting protein
Association: protein-protein associations from low-throughput or high-throughput protein-protein interaction data
Measurement: association by data aggregation

Genes (3):
- CDH1 (cadherin 1)
- CDH3 (cadherin 3)
- GLRX (glutaredoxin)

Gene set: MMP23B
matrix metallopeptidase 23B. This gene (MMP23B) encodes a member of the matrix metalloproteinase (MMP) family, and it is part of a duplicated region of chromosome 1p36.3. Proteins of the matrix metalloproteinase (MMP) family are involved in the breakdown of extracellular matrix in normal physiological processes, such as embryonic development, reproduction, and tissue remodeling, as well as in disease processes, such as arthritis and metastasis. This gene belongs to the more telomeric copy of the duplicated region. [provided by RefSeq, Jul 2008] (NCBI Entrez Gene Database, 8510)
Link: http://www.ncbi.nlm.nih.gov/gene/8510
